Organism: Homo sapiens
Source: Harmonizome dataset PFOCR Pathway Figure Associations 2024
Set type: pathway
Association: protein-pathway associations extracted from figures in published literature
Measurement: association by literature curation

Genes (8):
- APC (APC regulator of Wnt signaling pathway)
- CD79A (CD79a molecule)
- CTNNB1 (catenin beta 1)
- IL7R (interleukin 7 receptor)
- LYN (LYN proto-oncogene, Src family tyrosine kinase)
- MYD88 (MYD88 innate immune signal transduction adaptor)
- SYK (spleen associated tyrosine kinase)
- TLR4 (toll like receptor 4)

Set: PMC10910037__F2
Crosstalk between NFKB signaling and other signaling pathways (Pathway Figure Optical Character Recognition, )
Study: PMC10910037
Link: https://pfocr.wikipathways.org/figures/PMC10910037__F2.html
